Organism: Mus musculus
Source: miEAA, GO Annotations indirect mature

microRNAs (7):
- mmu-miR-3102-5p
- mmu-miR-466d-5p
- mmu-miR-466f
- mmu-miR-466i-5p
- mmu-miR-466k
- mmu-miR-466l-5p
- mmu-miR-675-5p

microRNA set: regulation of acute inflammatory response (GO:0002673)
